# ocular motility disease

Organism: Rattus norvegicus
Source: Rat Genome Database disease ontology annotations
Further genes annotated only to more specific terms: 591
Evidence codes: ISO sequence orthology

Disorders that feature impairment of eye movements as a primary manifestation of disease. These conditions may be divided into infranuclear, nuclear, and supranuclear disorders. Diseases of the eye muscles or oculomotor cranial nerves (III, IV, and VI) are considered infranuclear. Nuclear disorders are caused by disease of the oculomotor, trochlear, or abducens nuclei in the BRAIN STEM. Supranuclear disorders are produced by dysfunction of higher order sensory and motor systems that control eye movements, including neural networks in the CEREBRAL CORTEX; BASAL GANGLIA; CEREBELLUM; and BRAIN STEM. Ocular torticollis refers to a head tilt that is caused by an ocular misalignment. Opsoclonus refers to rapid, conjugate oscillations of the eyes in multiple directions, which may occur as a parainfectious or paraneoplastic condition (e.g., OPSOCLONUS-MYOCLONUS SYNDROME). (Adams et al., Principles of Neurology, 6th ed, p240)

Genes annotated directly (4):
- Cnksr2 (connector enhancer of kinase suppressor of Ras 2): ISO from ClinVar PMID:25741868
- Klb (klotho beta): ISO from ClinVar PMID:25741868
- Col18a1 (collagen type XVIII alpha 1 chain): ISO from ClinVar PMID:25741868
- Frmd5 (FERM domain containing 5): ISO from ClinVar PMID:25741868

Identifier: DOID:1279
Synonyms: conjugate gaze spasm; conjugate gaze spasms; convergence excess; Convergence Excesses; Convergence Insufficiencies; Convergence Insufficiency
Parent terms: is a central nervous system disease; is a eye disease; is a cranial nerve disease
Child terms with annotated genes: Athabaskan brainstem dysgenesis syndrome (1); Christianson syndrome (9); congenital fibrosis of the extraocular muscles (13); Joubert syndrome 3 (1); Joubert syndrome 5 (1); Joubert syndrome 6 (2); Joubert syndrome 7 (3); ophthalmoplegia (71); strabismus (386); third cranial nerve disease (1); Opsoclonus-Myoclonus Syndrome (2); pathologic nystagmus (229)
